# GO0001556 oocyte maturation

Organism: Mus musculus
Source: miEAA, miRWalk GO mature

microRNAs (4):
- mmu-miR-223-3p
- mmu-miR-297a-5p
- mmu-miR-301b-3p
- mmu-miR-19b-3p
